Organism: Mus musculus
Source: RegNetwork

Targets (354):
Nedd9, Cnn3, Phf2, Ino80d, Cimip3, Coq8a, Herpud2, Xrcc4, Pkm, Ptprk, Patj, Slc50a1, Hsf2, Rexo2, Elovl1, Atxn7l1, Zc3h12c, Vcpip1, Cdk12, Nfat5, Ypel5, Spout1, Eif4g2, Ubtd2, Gatm,
Zfand6, Naa50, Amigo1, Phf19, Pde1a, Ptchd1, Serpinc1, Rlim, BC037034, Zbtb44, Glrb, Arid4b, Ccdc88a, Igf2bp2, Kcmf1, Braf, 4931406H21Rik, Dpp10, Ephb4, Usp19, Frmd4a, Kcnd3, Cers5, Tex2, Znfx1,
Myadm, Aebp2, Ear6, Notch2, Wfdc12, B3gat1, Prpf38a, Zbtb47, Psme3ip1, Trim3, Atxn1, Dock4, Timcc, BC013529, Ubr5, Dock1, Septin6, Tsc22d2, Epb41l1, Mier1, Btg3, Atp13a1, Psd3, Ttc1, Abr,
Ipo9, Stk31, Dock10, Cds1, Slc12a6, Rnf31, Sar1a, Rasl11b, Stk4, Atoh1, Triobp, Alcam, Obsl1, Reps2, Cdc42, Galnt1, Ccna2, Map7d1, Rnaseh2c, Sc5d, Pias3, Ccn2, Son, Irak2, Man1a2,
Epha7, Hs3st5, Map3k1, Tshz3, Fxr2, Sp100, Ccdc122, Rsrc2, Bend3, Gnpda2, AI593442, Fbxo34, Gabrg2, Rell2, Mesp1, Fbxo39, Tmx4, Ufc1, Spink12, Zfp143, Nr3c1, Fanca, Canx, Smad2, Rab5c,
Ociad1, Enc1, Vamp8, Rnase2a, Tor2a, Phf7, Bmp2k, Xylt2, Rfx1, Clip3, Runx1, Zfp367, Kdm2a, Pnisr, Hmbox1, Hipk4, Taf12, Ccdc126, Ehmt1, Slc14a2, Smad6, Asxl2, Akr1d1, Rasa2, Dguok,
Ctdspl, Ptafr, Rab11fip2, Socs5, Pus3, Il3, Map3k9, Rabep1, Prr32, Cpeb1, Il24, Cyp46a1, Tenm4, Camk2n1, Myb, Scn1a, Vma21, Tmem248, Galk2, Mfn1, Alg5, Cimip2b, Sorl1, Mtf1, Thbs1,
Fnbp1, Arl15, Kit, Akt3, Gsk3b, Ppfibp2, Ltbr, Adgre4, Slc22a8, Taok1, Pappa, Gas5, Fryl, Kcnj12, Rhox8, Pbsn, Esr1, Mnat1, Clpsl2, Nckipsd, Mbnl2, Atxn2l, Pdha1, Senp6, Ercc8,
Macir, Slc8a1, Zfp207, Icam2, Sorbs2, Nup58, Tnfrsf21, Upk1a, Kdm5b, Togaram1, Trim2, Fndc5, Sim2, Pten, Ccpg1, Prkacb, Trib2, Il19, Nacc1, Sec14l1, Ttll3, Epha5, Prkch, Usp5, Kbtbd4,
Crisp1, Slc19a2, Cdk19, Gramd1a, Bhlhe22, Tmem100, Usp24, Dmrtc1c1, Cntn4, Rtkn2, Pknox1, Ptf1a, Brwd3, Rtraf, Ankrd13a, Pde5a, Lin28a, Tsg101, Hes1, Trpv5, Gml2, Nav2, Vsig4, Sntg2, Elf2,
Tmem216, Zfp91, Mak16, Nxph2, Igf1, Prdm6, Zbtb4, Osr2, Map3k5, Prkd1, Kmt5a, Gm5105, Med13, Btbd10, Fxr1, Fubp1, Robo2, Vamp5, Inpp5a, Klhl20, Pdzd2, Ubap1, Fchsd2, Dusp16, Suco,
Nr1h2, Ube2g1, Clasp2, Nova1, Rab24, Cep120, Naa30, Qrich1, Ndst2, Mylk, F3, Nap1l3, Atxn1l, Nagk, Kcna1, Zdhhc6, Prl7c1, Exoc8, Tcp11, Lsm14b, Ncoa5, Hif1a, Ahcy, Gigyf1, Asb3,
Fastk, Eva1c, Irf2, Nrep, Prr15, Fbxl2, Nufip2, Etv6, Mapk4, Tmcc3, Wbp2, Zfyve16, Hcst, Dip2c, Tnfaip3, Kpna6, Add3, Camsap2, Atp8a1, Gab1, Cnot12, Ptgfrn, Ptp4a3, Zfp704, Onecut3,
E2f1, Cript, Myl12a, Trappc10, Tnrc6b, Lhx8, Fosl2, Timm10, Cyp7b1, Commd10, Smap2, Arhgef12, Pmis2, Crisp3, Sar1b, Emsy, Mdga1, Arg2, Chic1, Ube2z, Snhg11, Pde1c, Mamdc2, Cirbp, Rc3h2,
Cdkn2c, Slc30a7, Syncrip, Lcorl

Regulator: mmu-miR-18b-5p
